IL9
Homo sapiens, NetPath, ConsensusPathDB

Genes (12):
KAT5, TYK2, MAPK3, STAT3, STAT5B, MAPK1, IL9R, JAK3, IL2RG, STAT6, JAK1, STAT5A
